Gene set: Spinocerebellar ataxia type 42 ORPHA:458803
Species: Homo sapiens
Database: Enrichr library Orphanet Augmented 2021
Set type: genes associated with a disease
Resource: http://www.orphadata.org/

Genes (101):
CHD5, GAP43, NCAN, KIF1A, TMEM59L, SNCB, OPCML, CACNA1B, SNAP91, PURG, SNAP25, KCNN1, GDAP1L1, CPT1C, ASTN1, PNMA2, ERC2, NDRG4, DPYSL5, PTPN5, FAT3, SLC8A2, LRRC4B, SYNPR, PHF21B,
ADCYAP1R1, RIMS4, MEIS3, GRID1, TMEM151B, TMEM151A, BSN, CACNA1G, FAM43B, AMER2, NOVA1, JPH3, GRM1, HECW1, EFR3B, GRID2, ATP2B3, LINGO1, REEP2, GRIA1, UNC5D, SRRM3, APLP1, C11orf87, TYRO3,
UNC13A, TMEM179, RHBDL3, CNTN2, CTNNA2, KCNQ2, CASKIN1, CELF5, ANK2, LSAMP, CNTFR, GALNT17, CSDC2, CRHR1, SHISAL1, INSYN1, SLC17A7, CHRNA4, CLVS2, STMN4, ADCY8, NTRK3, ASIC2, TMEM132B, ABCG4,
MAPK4, GRIN2B, ARNT2, ZDHHC22, DCLK1, MAPT, SULT4A1, GRIA4, ATRNL1, MAPK8IP2, SLC6A17, BRSK2, SEPTIN3, IGLON5, CCDC177, SRRM4, CDH22, SLC12A5, DNM1, ATP1B2, SCRT1, SPTBN4, KCNC1, ELAVL3, CACNG7,
KIF1B
